Organism: Canis lupus familiaris
Source: Gene Ontology annotations
Aspect: molecular function
Evidence codes: IBA biological aspect of ancestor; IEA electronic annotation

Genes annotated directly (1):
- APOC2 (apolipoprotein C2): enables, IBA; IEA

Genes annotated directly: enables, IEA (10):
ARHGAP6, LMNB1, PDPK1, PRKN, LCK, BTK, SRSF3, PLA2R1, DGKQ, SYK

GO term: phospholipase binding
Binding to a phospholipase.
Identifier: GO:0043274
Parent terms: is a enzyme binding
